# Alveolitis extrinsic allergic

Organism: Homo sapiens
Source: Enrichr library Rare Diseases GeneRIF ARCHS4 Predictions
Set type: genes associated with a disease
Resource: https://www.ncbi.nlm.nih.gov/gene/about-generif

Genes (200):
ARHGAP30, LILRB1, NCF2, MOB3C, ICAM1, IRF1, AOAH, LY96, HCLS1, TOM1, TNFRSF1B, PTPN6, OAS1, IRF7, STAT6, IL10RA, STAT5A, NFKB2, LILRB3, PLEKHO2, OASL, TNFRSF14, SLC15A3, SIRPA, LCP2,
MAN2B1, IFIH1, FCGRT, IFI30, SLAMF7, PARP12, PML, EMILIN2, HK3, PFKFB3, STX11, CASP1, PLAUR, WIPF1, LSP1, CCR5, FMNL1, FCER1G, LAPTM5, AQP9, OSCAR, CMPK2, CD274, LCP1, WAS,
PARP10, CD40, ITGAX, HLA-DPB1, SOCS1, HLA-B, CD86, RAC2, TYROBP, GMIP, OGFR, ADAM8, GRN, PLEKHO1, SLC43A2, SPI1, ADORA2A, NCF4, TLR2, ARPC1B, IL1RN, NINJ1, TNFAIP2, CSF1R, PLEK,
IL27, CD163, CD14, HCK, NCKAP1L, RELB, TNFAIP8, APOBR, SPHK1, HELZ2, CTSB, MGAT1, IFI35, SMAP2, TNIP1, GNAI2, NCF1, LGALS9, STXBP2, TYMP, HLA-A, CSF2RB, MYO9B, CCR1, MX2,
ARRB2, FERMT3, GPR84, FGR, PTPRE, HLA-E, TAP1, PILRA, CTSZ, DRAM1, ADA2, GRAMD1A, NPL, NCF1B, PLCB2, C3AR1, SLC2A6, CD4, VAV1, OAS2, UNC93B1, ARAP1, ZC3H12A, RHOG, RNF19B,
SIGLEC9, PRKCD, PPM1M, VASP, TLR8, IFNGR2, CD53, PIM3, NFKB1, TCIRG1, METRNL, ISG20, AP5B1, IRF9, LACTB, NOD2, CYTH4, FTL, TBXAS1, SBNO2, LYN, ELF4, TICAM1, GPSM3, IFIT3,
ARHGAP27, MYO1G, PTAFR, CYTH1, TRIM25, GPR132, PIK3AP1, EPSTI1, DHX58, TRAF1, CTSS, NFKBIE, CEBPB, RIN3, MMP19, GBP2, SECTM1, LITAF, PIK3R5, NCF1C, AIF1, EFHD2, AMPD3, SQOR, RAB7B,
PPP1R18, THEMIS2, GM2A, C1QC, SIGLEC1, HLA-DRB1, CYBA, CD68, ADGRE2, LILRB2, IRF5, CASP4, C5AR1, LILRB4, RASSF5, SOCS3, LRRC25, PSAP, BCL3, LILRA6, MSC, RPS6KA1, EHD1, ACSL1, CCRL2
